# Carney complex

Organism: Homo sapiens
Source: Enrichr library Jensen DISEASES
Set type: genes associated with a disease
Resource: http://diseases.jensenlab.org/

Genes (19):
- AIP (AHR interacting HSP90 co-chaperone)
- ASMTL (acetylserotonin O-methyltransferase like)
- CDK2AP2 (cyclin dependent kinase 2 associated protein 2)
- CDKN1B (cyclin dependent kinase inhibitor 1B)
- F10 (coagulation factor X)
- FOXI1 (forkhead box I1)
- GNAS (GNAS complex locus)
- GPR101 (G protein-coupled receptor 101)
- LYPD1 (LY6/PLAUR domain containing 1)
- MEN1 (menin 1)
- MYH8 (myosin heavy chain 8)
- PDE11A (phosphodiesterase 11A)
- PDE8B (phosphodiesterase 8B)
- POMC (proopiomelanocortin)
- PRKACA (protein kinase cAMP-activated catalytic subunit alpha)
- PRKACB (protein kinase cAMP-activated catalytic subunit beta)
- PRKAR1A (protein kinase cAMP-dependent type I regulatory subunit alpha)
- PRKAR1B (protein kinase cAMP-dependent type I regulatory subunit beta)
- PRKAR2A (protein kinase cAMP-dependent type II regulatory subunit alpha)
